# H3K4me3 olfactory bulb mm9

Organism: Mus musculus
Source: Enrichr library ENCODE Histone Modifications 2015
Set type: genes marked by a histone modification in a cell type, from ChIP-seq
Resource: http://genome.ucsc.edu/ENCODE/downloads.html

Genes (1998):
Borcs8, Atp8a2, Spata1, Msx2, Adamtsl1, Cops3, Slc25a17, Dpp8, Tmc7, Kirrel2, Pop7, Septin6, Txnrd2, Smarcad1, Fam184a, Zfp385b, Gjc3, Eif2s3y, Pygo2, Dnai2, Ccdc126, Commd1, Hspg2, Pcdhgb6, Sult1a1,
Zfp410, Praf2, Baiap2l1, Prpf3, Phactr2, Fam151b, Gins3, Nbeal2, Myrf, Slc38a7, Gpr156, Clstn1, Slc60a2-ps2, Mtus1, AU022754, Arhgap11a, B230208H11Rik, Fgf22, Polr2e, Masp1, Nol3, Stk32b, Mei4, Sh2b3, Tbl2,
Hoxd8, Ing4, Sft2d2, Foxi3, Erfe, Akap6, Shroom2, Rsad1, Myof, Sh3tc2, Asic4, Dchs1, Apaf1, Spry4, Slc5a3, Mon1b, Gsto2, Sec14l2, Ssh1, Zfp697, Capn5, Rfc3, Daw1, Dll1, H2ac10,
Rpp25, Zkscan2, Ppp2r2b, A330070K13Rik, Mrpl48, Gper1, Zfp948, Letm1, Zfp1008, Polr3b, Ccdc85a, Cyb5r3, Il6ra, Mfn2, Btbd10, Pgm2, Pacrgl, 4933404O12Rik, Arhgap29, Nkapl, Prune2, Tsku, Cenpk, Rbm48, Gstm4,
Zfp658, Pdcl3, Thoc6, Atp9a, Tmem41b, Bst2, Pcdhga2, Slc9d1, Ern1, Ppme1, Rwdd3, Brd9, Zkscan16, Pgbd1, Tube1, Wrap73, Helz2, Prr13, Ripply2, Glcci1, Gabbr2, Smkr1-ps, Hadh, Pcdhga10, Khnyn,
Cfap36, Rbm17, AV051173, Tspan14, Atp6v1c2, Abhd15, Myh9, Marchf7, Usp25, Adamts10, Mir2861, Aatf, Sco1, Slc49a3, Mapk15, Lrrd1, Top2b, Itga3, Tmem220, Uckl1, Olfml1, Zranb2, Rgs22, Dnah1, Metrn,
Plcb3, Maob, Lsamp, Yju2b, Tomm6, Gm266, Uqcc1, Tfap2c, Gfod2, Pgap2, BC053749, AA387883, Cuta, Itga1, Gm12522, Pdgfd, Zfp369, Tmem192, Smad9, Adam32, Ssr3, Rnf111, Cdk16, Pros1, Ptpn21,
Pcnx2, Metap1, Bag2, Map4k2, Saal1, Pgpep1l, Ice2, Nebl, Tspan15, Rps6kb2, Magi2, Dym, Zbtb44, 4933405D12Rik, Copb2, 1810009A15Rik, Cyb561d1, Itga5, Prep, Nusap1, Zfp935, Pbx4, Tac1, Gipc3, Ankrd13a,
Kalrn, Tmem117, Psmg2, Inpp5b, Nup37, Rgl1, Trmt10a, Mrrf, Nudt9, Mir1893, Rara, Gpx8, Stc2, Pcdhga7, Frs2, Tafa3, Mcm6, Synpo2, Fnbp1l, Trp53bp1, Igsf9, Prr16, Aox1, Tmem132c, Magohb,
Sema4a, Sfrp4, Sugct, Fstl1, Rab3ip, Rps6ka5, Rhoc, Cenatac, Pcgf6, Scn5a, 2310015A10Rik, D630023F18Rik, Rem1, Dnttip2, Scg2, Spag16, Lrrtm3, Nppa, Meiob, Rassf5, Surf6, Foxp4, Tceal5, Adap2, BC055111,
Lactb2, Pgbd5, Ccdc86, Zfp146, Casp8ap2, Dpp7, Nxpe3, Denr, Rab11fip5, Dcps, Adat2, Nqo1, Scrn2, Syngr4, Cgref1, Itpripl1, Hps6, Utp15, Nat8f4, Rab3d, Zswim4, Gm6938, Psmd6, Rfx2, Exosc8,
Tctn3, Pde3b, Ttc1, Lars1, Rgs6, 2900005J15Rik, Pkp2, Acox3, Pcmt1, Marveld2, BC031181, Rab2a, Mob3c, Zfp729a, Hpse, Apmap, Elf1, Ndp, Sdc2, Siah2, B4galt7, Ascc2, Cnn2, Vcpip1, Spmip4,
Tor3a, Mir99ahg, Afap1l1, Npas3, Timm29, Sox21, Efhc2, Paqr5, Rbak, Epm2a, Pde1b, Minpp1, Ttll3, Irf2bp1, Psmc5, Npy1r, Tmem129, Fkbpl, Antkmt, D630003M21Rik, Taf5l, Gpr153, Exoc2, Ankef1, 1700065D16Rik,
Parp2, Nt5c, Rab3il1, Myd88, Scin, H2-Ab1, Dera, Adcyap1, Hoxd1, Me3, Insrr, Ube2r2, Rab27a, Rhpn1, Mycbpap, Asrgl1, Ap3d1, Slc43a3, Fzd9, Tafa4, Plpp7, Spaca1, Nod1, H3c4, Nit1,
Spata7, Pde7b, Ccdc112, 9530080O11Rik, Dhfr, Mlh3, Plpp2, H2ac11, Eif2b1, Cep120, Derl1, Vsig10, Tdrkh, Themis2, Crot, Zfp169, Foxred2, Isyna1, Brd7, Nt5e, Scara3, Mir5135, Pcsk7, Cyp4f16, Lingo2,
Riok1, Lrrk2, Gpr68, Cstpp1, Dclk2, Haus3, Flad1, Tnrc6c, Acsf2, Chst8, Rab13, Dcun1d1, Mr1, Hspb1, Drd1, Etv5, 6430571L13Rik, Vps51, Ntf5, Kcnj12, Gsdmd, Xpo6, FUT10, Tex26, Tnfrsf23,
Rsph3b, Top2a, Naga, Etfb, Synj1, Pycr1, Nmu, Psma5, Toe1, Cd55, Ccdc43, Dkk1, Clmb, Naaa, Tom1l1, Chrna4, Ywhaq, Ehmt1, Ap1m1, Gm5124, E2f8, Map3k7, Pon2, Jakmip3, 5730405O15Rik,
Rassf7, Nsun3, Adrb2, Mettl15, Myl9, Zfp473, Tle2, Smim10l2a, Cyp20a1, Fasn, Tada2a, 4930404I05Rik, En2, Dock2, Dtx3l, Snapc2, Abca8b, Zfp553, Trim28, Maneal, Wbp2, Rnf112, Cdc14b, Tal2, Slc18b1,
Nipal4, Dpyd, Mlkl, Sbk1, Mcmbp, Fsd1, Alkal2, Ago1, Tmem170b, Slc67a2, Tmem205, Rab29, Rhod, Mrm1, Csnk2a2, Amt, Cybrd1, Itpka, Dusp22, Diaph1, Tmem177, Dpagt1, Klf2, Zfp459, Naxe,
Ythdc2, Dusp5, Fzd5, Gatad1, Gstm7, Cfap210, Dyrk3, Fars2, Met, Dusp2, Ehd1, Cyp2r1, Stk4, Rnls, Sh3bgrl2, Alpk1, 1810021B22Rik, Vcf2, Zfp983, Tmem74, Acox1, Rnf17, Cdk1, Gm973, Abca6,
Slc6a20a, Cyp4f13, Ttc9, Myadml2, A930011G23Rik, Mapk1ip1l, Sema6a, Slc35d2, Trf, Ino80b, Olfm3, Cetn3, Rtl8a, Cyp2j9, Onecut1, Septin9, Pla2g15, Mir344g, Pcdhgb2, Rpe, Usf1, Mtif2, Grap, Klf8, Dyrk2,
Prxl2b, Pts, Skap2, Mad2l2, Cfap299, Tatdn2, Ift56, Isl1, Zfpl1, Camta2, Plaur, Gimap1, Drc10, Zfp820, Antxr2, Adamts6, LTO1, Phf1, Col4a3, Ano2, Kbtbd6, BC018507, Zfp939, Htr5b, 1700001L05Rik,
Pkdrej, H2bc7, Xpo1, Acyp2, Brinp2, Nin, Thbs1, Fhod1, Zfp354a, Vgll2, Cisd3, Gldn, Mir3960, Arhgap42, Klf16, 3110001I22RIK, Anxa2, Aldh6a1, Mcm3ap, 1500009L16Rik, Dhx37, Brf2, Mxra7, Gm20754, Cavin3,
Zfp395, Pcdha11, Zbtb45, Fads2, Syt2, Anapc4, Gstp1, Kcnq1, Kpnb1, Utp3, Gm4890, Gm6981, Tmem68, Rabggta, Tspan9, Ribc2, Gsc, Mocos, Terc, Scube3, Scnn1g, Gnaz, Tex9, Spmap2l, Pcdh15,
Doc2b, Zswim9, Arhgef28, Lzic, H2bc15, Gprasp3, Wdr17, Plscr3, Mmp15, Cyp4x1, Oas1b, Resp18, Rab32, Oasl1, Kansl2, Slc6a11, Kyat3, Tmbim4, Gorab, Crat, Tfb1m, Plaat5, Kcnk6, Hint3, Arsg,
Garem2, Arid3c, Plekho2, Pcdha5, Pcdhga4, Wdr31, Col11a1, Nphp1, Pgm5, Sned1, Tma16, Fam171b, Lpar4, Dnajc2, Alkbh3, Txndc11, Ppig, Shisa5, Ubiad1, Depdc7, Rrp36, E130308A19Rik, Nhlrc3, H2bc12, Osr2,
Tspan2, Fbxw9, Chaf1a, Pear1, Shcbp1l, Ltbr, 4930465K10Rik, Wnt9a, Cimip5, Mtcp1, Ralyl, Vav1, Esr1, Fkbp7, Rab26os, Pde6d, Zfp92, H2-M3, Zfp442, Edc4, Arih1, Btbd8, Zdhhc1, Surf2, Poldip2,
Ntsr1, Ankmy1, Calhm5, Kcnj11, Atg4b, Nck1, Ift57, Rab19, Ksr1, Tnk2, Cfap100, Cfap96, Stk26, Nvl, Celf2, Rbsn, Dydc1, Nynrin, Zfp783, 4930447C04Rik, Kcnh1, Kdr, Mtus2, Noazfp, Zfp607a,
Vangl2, Apeh, Ca13, Lhfpl2, Nell1, Elp6, C130026L21Rik, Rab9b, Fndc5, Mir1199, Ccdc122, 0610039K10Rik, Cacnb2, Ccdc3, Arhgap35, Isl2, Shisal2a, Gm5089, Mcc, Zfp641, Zfp429, Armc1, Sgo2b, Srxn1, Gm4285,
Mgst3, Rin3, Srprb, Mir1932, Idh2, Tcf7l1, Cpped1, Pllp, Shroom3, Ldoc1, Aifm3, Oprm1, Riok3, Ptprm, Lrriq1, Lpar1, Trp53i13, Tspan31, Hcrtr1, Ldaf1, Manea, Zfp953, Plcl1, Gba1, Stx12,
Vat1l, Iqch, AA388235, Adi1, Zfp229, Tifa, Smg6, Fam216a, Pbdc1, Setdb1, Lrat, Sephs2, Pcyt2, Tns3, Ssr2, Zbtb16, Arhgap18, 3010001F23Rik, Slc29a3, Mcidas, Paox, Faap24, Prtg, Cdc37, Pik3ap1,
Krt222, Cryl1, Grem1, Cntnap3, 1700003M07Rik, Olfml2b, Zfp551, Kif22, Zfp455, Tbce, Fosl1, Zfp558, Stoml2, Abcb6, Crlf1, D430041D05Rik, Klhl12, Tfcp2l1, Pcdhac2, Prr12, Ccdc97, Mirlet7i, Csnk1a1, Cep41, Zfp712,
Faap100, Trex1, Mir5132, Ugcg, Areg, Kcnj3, Plin5, Erap1, Tradd, Slc16a12, Htr4, Osmr, Tdrd5, Trdmt1, Slc2a4, Vps28, Dmac2, Pcdhb2, Matk, Kcnk10, Agpat2, Pcdha4b, Ppp1ca, Pnma8a, Pdha1,
Mbnl3, Asns, Tsn, Skor1, Slc46a3, H2bc9, Glrx5, Plcg1, Col12a1, Alg14, Ccz1, Pcdhb19, Dnajc12, Bbs12, Kcnj8, Zfp184, Lpcat1, Cftr, Dicer1, Zfp940, Spsb2, Itga8, Lrrc14, Cr2, Lysmd3,
Slc2a8, Kcnj6, Nmnat2, Ebag9, Rph3a, Kcnip4, Trp73, Xkr6, Npy2r, Arl6, Ghsr, Mfap1a, Zfp786, Prox1, Syt10, Mre11a, Pkhd1l1, Itfg2, Tnfrsf13c, Dnajc16, Fmo5, 2310030G06Rik, Prss35, Zfp572, Acd,
Rint1, Reps2, Efemp1, Leprot, Dmap1, Alcam, Zkscan6, Prkab1, Ilf2, Scarb1, H2-K1, Nid2, Tent4a, Fahd1, Vamp5, Lims2, Syndig1l, Ccnt1, Nme6, Nudt14, Cyp46a1, Pvt1, Hrh3, Fam89a, Vav2,
Rab20, Cspg4, Nhej1, Comtd1, Cbx5, Espl1, Aldh1a2, Rasl10b, Cfdp1, Rab5c, Pou4f1, 5530601H04Rik, Clcn6, Pdgfrb, Cenpw, Cstf2, Tmem14a, Rab11fip3, Agfg2, Oxct2b, Pdxk-ps, Mlph, Tlr5, Mark4, Fzd2,
Wbp4, Iqsec1, Tmem37, Rras, Mst1r, Zfp457, Ptpre, Cfap43, Lrrc57, Oxct2a, Crebl2, Orc5, Tcta, Cep112, Mmp17, Msrb3, Med11, Efcab7, Gm11529, Cirbp, Zfr2, Diaph3, 4930523C07Rik, Rasgrf2, Hacd4,
Ccn3, Adam22, S100a16, Commd2, Chaserr, L3mbtl4, Pla2g2c, H3c2, Gpr101, Mtrf1, Kbtbd12, Abcc3, Frmd8, Slc47a2, Snai2, Ugt8a, Zfp738, Arpin, Mmp28, Trpm4, Omg, Pim1, Btn2a2, Pex11a, Hcrtr2,
Kash5, Ifi44l, Atp6v1a, Gpr37, Leng8, H1f3, Esr2, Sorbs2, Sf3a2, Hccs, Gjd2os, Dpy19l1, Gfpt2, Rcor3, Gmeb2, Adissp, Cep63, P2ry1, Acvr1, Eed, Cib2, Pms1, Zdhhc12, Bvht, Ntaq1,
Isg20, Wdr46, Gdf7, Odad4, Ipo7, Eid2, Mir100hg, Tjp1, Idi1, Map2k5, Ptchd1, Frs3, A330041J22Rik, D130043K22Rik, Srpk3, Tmem120a, Hyal2, Pramel12, Ube2l6, Dcxr, Naf1, Mctp2, Ppp1r3f, Surf1, Tnfaip8,
Extl1, Agbl4, Zfp964, Bpgm, P2rx5, Hapln3, Hsp90b1, Adra1b, Ethe1, Zfp661, Lyrm4, Tmem43, Irf8, Actr1b, Gpx7, Msmo1, Phf19, Fibin, Lsm14b, Map3k10, Prorp, Nfatc2, Slc19a3, Msl3l2, Dcun1d2,
Vat1, Htr1f, A330076H08Rik, Hdgfl2, Uba6, Procr, Sstr3, Tnpo3, Cage1, Aldh1l1, Gtf2f2, Wnt2, Prickle2, Ggcx, Bola3, Chrdl1, Slc25a4, Spc24, Pcbd1, Capns1, Ndufa10, AI593442, Phactr4, Atp12a, Acot4,
Ticam1, Phldb2, Knop1, Bmpr1b, Pacc1, Ccdc66, Fntb, Ptdss2, Nrdc, Epha10, Gfus, Fbln7, Gcc2, Pou4f3, A930007I19Rik, Ctsz, Fbxo39, Foxo4, Flt3l, Smug1, Tspan18, Flcn, AI467606, Zbtb14, Zfp389,
Mgst1, Alkbh5, Sv2a, Cfap263, Alkbh2, Gtf2b, Ppp1r2-ps3, Cmtr2, Paqr4, Ly75, Fbxl21, Mpzl3, Drc2, Fgfr4, Mrtfb, Eno4, Slc35b1, Sgpp2, Adamts15, Cdk5rap2, Slc39a6, Slc38a6, Gfra1, Pak2, Ldhd,
Rbbp6, Rbfa, Imp3, Aars1, Prxl2a, Ajuba, Gm14379, Golim4, P2rx4, Cyb5r1, Fry, Wdr1, Serpinb9, Cort, Loxl4, Hdhd3, Tmub1, Fibcd1, Gnal, H2-L, Nfkbie, Snrnp35, Gtf2f1, Cxcl10, Tmem200b,
Ppp3ca, Ell3, Mob3a, Lrfn3, Tmem50a, Pcdhga5, 9230116N13Rik, 4931419H13Rik, Myb, Hspbap1, Mrps6, Mfap1b, Bkgd, 9330159M07Rik, Pcdhgb8, Nxph4, Zfp709, Ccdc160, 2900097C17RIK, Fxyd1, Vps25, Cyp4v3, Notch3, Adcy4, Atxn7,
Nrk, Gemin8, Rnf31, Rdh12, AF529169, Hcn3, Chrna7, Stx8, Tmem62, Sox12, Bbs4, Psmd12, Nipal2, Tpd52l1, Arpc3, Asic1, Mcts1, Med13l, Snapin, Atp6v1h, Cfap206, 4931440J10Rik, Adgrg2, Paqr7, Snrnp70,
Zmym4, Med25, Carhsp1, Tmem179, Opn3, Parp11, Snhg4, Ramp3, Tspan4, Tor1b, Enox2, 1700101I11Rik, Dennd2a, Snora78, Mroh5, Etfbkmt, Fam3c, Marchf8, Elapor2, Mir92b, Adora2b, Myocd, AI413582, Dcbld2, Pyroxd1,
Slc25a46, Trmt2b, Mtmr9, Gipc2, Slitrk3, Zfp850, Ndufa8, Nkiras2, Efhb, Clip3, Lrfn1, Ifitm10, Gab2, Spock1, BC089491, Rnf144b, Gm16702, Lrrfip1, Kcnh2, Ypel1, Dynlt1a, Atp13a4, Acy1, Ttc32, Arhgap33,
Id4, Lama3, Rab37, Uba2, Ankrd39, Ndfip1, Fbxo43, Gk5, Tbx1, Myo9a, Frem2, Rps4l, Inka1, Ndufaf1, Optn, Sae1, Dnai3, Marchf10, Zkscan5, Kcnk5, Mtmr12, Nudt18, Camk2n1, Sacm1l, 2310001H17Rik,
Ogfod3, Cplx3, Mir330, Bik, Flywch2, Nkx3-1, Fbxo25, Tcp11l2, Fam131c, Zfp111, H2ac22, Mfsd2b, Llgl2, Tmem63c, 1700125G02Rik, Snx15, Stxbp5, Nek5, Meis3, Zfp9, Irgm1, Kcnk15, Snai3, Cd274, Mideas,
AA414768, Stard5, Slc35b2, Wasf2, Dnajc6, Lrrfip2, Mak, Cd248, Calb1, Tmem170, Nudt8, Mc5r, Sh3bp4, Elavl2, Clic1, Runx2, Elmo3, Cwf19l2, Shank3, Zfp383, Ubr4, Chac1, Dnajc28, Pskh1, Aph1c,
Rtl8b, Qrfprl, Myo5c, S100a13, Pias4, D630045J12Rik, Rtn4rl1, Sco2, AI661453, Plekhh3, Ddhd2, Slc7a8, Acot1, Ano3, Itga7, Ccdc159, Galnt3, C1ql1, Ptpn4, Matcap2, Pxmp4, Grk3, Lrpap1, 4930555B11Rik, Gdi1,
Slc22a5, Cfap58, Actr3b, Gpr155, Sox13, Tfpt, Nckap1, Bace2, Ppic, Limd1, Elovl2, Dhx29, Zfp595, Pfkfb3, Phpt1, Lrmda, Ypel3, Mcm3, Rsu1, Zfyve28, Sppl2a, Myo10, Ssh3, Fndc3c1, Tmsb15b2,
Mmadhc, Zmynd10, Fam135b, Mertk, Bspry, Clgn, Zfp975, Zfp65, Apc, Armc6, H3c8, Lztfl1, Igsf10, Stn1, Flrt3, AI464131, Hrk, Proser2, Zfp637, Sqle, Plin2, Ech1, Cyp26a1, Rab3gap2, Naa16,
Pbk, Taf6, Npy, Cntn5, D17H6S53E, Enkd1, Hspa12b, Adam12, Pkd1l3, Slc38a11, Zbtb8b, Flt3, Slc5a8, Rad51ap1, Pctp, R74862, Ssh2, Tnfsf9, Eef1akmt2, Pxmp2, Pmp22, Nuak2, Prelid2, Frmpd1, Stk33, Cchcr1,
Pop5, 1810044D09Rik, BC051628, 1700120C14Rik, Kremen2, Galc, Adamtsl5, Gabre, Dglucy, Col1a2, Pon3, Tmem131, Pheta1, Prob1, Ifnlr1, Trpm3, Kif16b, Chrnb4, Rad51ap2, Zfp239, G6pdx, Pla2g4a, Brpf3, Phka2, Magoh,
Nmt2, Hip1, Copb1, Tbc1d13, Unc80, Setd4, Bet1, Ganc, Nacc2, Pcdha12, Cartpt, Oprk1, Polr2f, Orc1, Snord104, Vamp4, Tgfbr1, Pomk, Prokr1, Rps6kc1, Insyn1, Gdf6, Prorsd1, Nup58, Sytl4,
Zim1, Ccdc51, Dnali1, Snx9, Robo4, Zfand1, Fmnl1, Ddx54, Accs, Paip1, Sec14l5, E130008D07Rik, Slc60a2-ps1, Mrpl27, Sav1, AI317395, Zfp619, Vrk3, Ttf2, Stk32a, Calcrl, Dennd4a, Gdap2, 9330175M20Rik, Aif1l,
Jdp2, Angptl1, Galnt15, Spag1, 1700028I16Rik, Gemin6, Ythdc1, St6galnac2, Bmp7, Chchd3, Dhx33, Nmral1, Tmem63a, Cyp4f17, Trappc3, Spata6l, Grk2, Rdh11, Nmd3, Or5m3b, Ybey, Asah2, Ufsp1, Sec11c, Pde8b,
A330023F24Rik, Hexim2, Cfap91, Ino80c, Pdzd11, Tgm2, Mcrip2, Lmtk3, Nans, Bmp8b, Prrt3, C1ql2, Nox4, Zfp945, Eln, N4bp3, Atf7ip2, Pofut4, Hdx, Nt5c1a, Mettl18, Mospd3, Iba57, Atp10a, Pdk4,
Atf7ip, Rasl10a, Rad50, Foxo6, Zfp563, Tfap2a, Arf3, Larp6, Yju2, Cc2d1a, Mrpl16, Coxfa4l3, Ptgfr, Kbtbd7, Cyb561, Fgd4, Kcnip1, Gsta4, Rgs19, Rnf144a, Dvl2, Fads6, Afmid, Rcn1, Tnfaip6,
Lrrc27, Pakap, Nrtn, Ky, Ndst2, 2810021J22Rik, Tmem243, Spag8, Pbx2, Trmt10b, Prdm1, Cpeb3, Fam13a, Nags, Snord55, Pdk3, Pcca, Dgkh, Rilpl2, Egfl6, Rbm12b1, 2310009B15Rik, Wdsub1, Jpt2, 1110038F14Rik,
4933427E11Rik, Kcnh6, Mrap2, Plek2, Foxj2, Nabp1, Zfp760, Gbp2, Oaf, 4930429B21Rik, Wwc1, Socs1, Avl9, Cep162, Ube3d, Fanca, Egfem1, Ttc21b, Peak1, Kank4, Pcolce2, Ppfia2, Slc25a53, Wee1, Psme1,
Alkal1, Srek1ip1, Otop3, Usp31, Bola2, Fchsd1, Cfap44, Gnai2, Slc47a1, Parg, Kcns1, Rubcnl, Pcdhac1, Il10ra, Zfp488, Plcd4, Aifm1, Dgkb, Slc7a4, Entrep3, Sgcd, Slit2, Atf6, Alox12b, Zfp28,
Evc, Cd46, Myo5b, Mdga2, 2610318N02Rik, Pcdhgb1, Dmxl1, Stac, Il4i1b, Dcaf1, Psmg3, Tert, Zfp108, Gpc2, Pih1d1, Dapk2, Gm3230, Wdr12, Klhl4, Minar2, Orai1, Degs2, Ppm1g, Filip1, Rgs4,
Kcng3, Stard4, Snx22, Sowahb, Dnaaf9, Rab4b, Ppp1r3c, Endod1, Zfp286, Espn, Pak3, Irx6, Rnf113a1, Egflam, Ifitm7, Usp10, Krcc1, Zmynd15, Nsg2, Rassf1, Nap1l3, Sh3pxd2a, Hdac11, Srgn, Cav2,
Iqgap3, 4933408J17Rik, Mettl13, Mfsd6, Aar2, Slc2a10, Cyb5b, Tex2, Crabp1, Isoc2a, Itpa, St6gal2, Plau, Sypl2, Tpd52l2, Mybl2, Adamtsl3, Ggact, Mitf, Ppara, Nek7, Fbxo48, Rbm15b, Dgat1, Spdya,
Clstn2, Cope, Igfbp3, Prr14, A930001C03Rik, Cnot12, Atp8b5, Sat2, Cklf, Khdrbs2, Atp8b1, Tmem218, Dlgap3, Cdc16, Abhd16a, Atox1, Crnde, 2900041M22Rik, Arhgef12, Armc3, Sh3bp5, Vps13a, Dzip1l, Zfp82, Col5a1,
Mir574, Ppp1r10, Mfsd12, Zfp454, Batf, Fstl5, Barx2, Dock6, Cnr1, Tgfbi, BC023829, Pcdhgb7, Ccdc88a, Pigo, Sptlc2, Casp3, Prrg4, Mob2, Adam18, Onecut3, Napg, C1qtnf2, Dnaja2, Gusb, Htatip2,
Tcf25, Poglut1, Snord49b, Gem, Cldn11, Tead4, Samd10, Spef1, Ppp1r42, Foxl2, Hcfc1r1, Spef2, Psmd4, 2610306M01Rik, Nsfl1c, Prim1, Klf14, Gxylt2, Pdlim3, Gps2, Gimap5, Irak4, Gltp, Otud5, Deptor,
Mtcl3, Pmf1, Zfp109, Lrrtm2, 5730522E02Rik, Enpep, Tuba1c, Map3k15, Entpd3, Lss, Vps37c, Topbp1, Gng8, Armh4, Tlr2, Exoc4, Etv1, Dhx30, Drc5, Slc35e3, Aox4, Ggnbp2, Cerox1, Olfml2a, Nup62cl,
Rcn3, Npbwr1, Cers2, Mkx, Tpcn2, Cfap144, Rfx8, Nol10, Pex5l, Snx17, Rbm20, Cited1, Snai1, Cd1d2, E330013P04Rik, Jmjd1c, Rassf6, Aldh16a1, Cnst, Tial1, Usp3, Scn9a, Gm20257, Npl, Lyrm2,
Zfp872, Tril, Cenpm, Firre, Nudcd1, A930016O22Rik, Arhgap28, Gm16894, Caprin2, Golm1, Gm5148, Dscam, Rsad2, Tshz2, Tmem38a, Zfp362, Ksr2, 2310001K24Rik, Rhbdl3, Gprc5a, Slc36a4, Emc9, Prkcsh, Adh5, Emx1,
Sertm1, Itga9, Carinh, Slc39a13, Fzr1, Sowahc, Ergic2, Klhl36, Cenpt, Prr15, Tmed8, Nkd2, Fdx2, Ctc1, Zyg11a, Ndufb6, Mir137, Slc7a11, Zfp963, Eif3c, Adamts2, Igf1r, Ogdhl, Cs, Ddx25,
Gpt2, Sec13, Miga1, Maff, Insc, Efcab6, Haus2, Ppp1r1b, Eml3, E130006D01Rik, Kank1, Chdh, Kif6, BC052040, Dock8, Eva1c, Acer2, 4732416N19Rik, H3c6, Mrps17, Cenpn, Zfp810, AK129341, Zfp458, Gch1,
Glis1, 1700042O10Rik, Vwc2l, Atp7a, Depdc5, Nhsl1, Trim56, Dnajc15, Tmem53, Copz1, Mir1931, Eci3, Lrrc28, Npat, Mrpl54, Slc25a27, Gabrq, Pcdhga1, Usp18, Ankrd29, Nfe2, Nup62, Ccnb2, Abca1, Fam162a,
Eri3, Xpo5, Fxn, Abcb10, Nrsn2, Dlat, Idh3a, Wdr91, Dsel, Efcab12, Ror2, Pabpc4l, Ppp4r4, Phf7, St3gal6, Ntn1, Zfp784, Tspan13, Tk1, Sec24d, D930048N14Rik, D130017N08Rik, Htr5a, Sgsh, Lrrc23,
Sct, Dmc1, Myl12b, Ptgis, Sun2, H2ac4, E130304I02Rik, Lztr1, Syt14, Drd2, Shpk, Tmem50b, Myrip, Rbm3os, Ildr1, Cnih2, Rrp12, Rpa2, Atf7, Cped1, Syne2, Tlcd5
